microRNA set: Pgm2l1
Species: Mus musculus
Database: miEAA, miRTarBase mature

microRNAs (25):
- mmu-miR-466d-3p
- mmu-miR-669f-3p
- mmu-miR-466a-3p
- mmu-miR-1b-5p
- mmu-miR-450b-5p
- mmu-miR-466b-3p
- mmu-miR-129-5p
- mmu-miR-466m-3p
- mmu-miR-466c-3p
- mmu-miR-466p-3p
- mmu-miR-2136
- mmu-miR-541-5p
- mmu-miR-297b-3p
- mmu-miR-466f-3p
- mmu-miR-466e-3p
- mmu-miR-466i-3p
- mmu-miR-467f
- mmu-miR-7b-5p
- mmu-miR-329-3p
- mmu-miR-712-5p
- mmu-miR-299a-3p
- mmu-miR-30e-5p
- mmu-miR-362-3p
- mmu-miR-466o-3p
- mmu-miR-467g
